Lichen Planus, Oral
Homo sapiens, Enrichr library DisGeNET

Set type: genes associated with a disease
Resource: https://www.disgenet.org

Genes (62):
- ITGAM (integrin subunit alpha M)
- SPP1 (secreted phosphoprotein 1)
- DEFB4A (defensin beta 4A)
- BAX (BCL2 associated X, apoptosis regulator)
- CASP3 (caspase 3)
- TP53 (tumor protein p53)
- NTRK1 (neurotrophic receptor tyrosine kinase 1)
- ATG9B (autophagy related 9B)
- MIR26B (microRNA 26b)
- UVRAG (UV radiation resistance associated)
- CD14 (CD14 molecule)
- LTBR (lymphotoxin beta receptor)
- ABCG2 (ATP binding cassette subfamily G member 2 (JR blood group))
- CEACAM1 (CEA cell adhesion molecule 1)
- RPE65 (retinoid isomerohydrolase RPE65)
- NGFR (nerve growth factor receptor)
- RHO (rhodopsin)
- PCNA (proliferating cell nuclear antigen)
- MIR146A (microRNA 146a)
- IGF1 (insulin like growth factor 1)
- CXCL8 (C-X-C motif chemokine ligand 8)
- CCR5 (C-C motif chemokine receptor 5)
- MYC (MYC proto-oncogene, bHLH transcription factor)
- TSLP (thymic stromal lymphopoietin)
- IL4 (interleukin 4)
- IL10 (interleukin 10)
- BSG (basigin (Ok blood group))
- MMP7 (matrix metallopeptidase 7)
- CXCR3 (C-X-C motif chemokine receptor 3)
- TLR2 (toll like receptor 2)
- CXCL10 (C-X-C motif chemokine ligand 10)
- PTGS2 (prostaglandin-endoperoxide synthase 2)
- TP63 (tumor protein p63)
- SNCA (synuclein alpha)
- IL18 (interleukin 18)
- NGF (nerve growth factor)
- ITGB2 (integrin subunit beta 2)
- CXCL9 (C-X-C motif chemokine ligand 9)
- IFNG (interferon gamma)
- EGFR (epidermal growth factor receptor)
- STIM1 (stromal interaction molecule 1)
- TOP2A (DNA topoisomerase II alpha)
- TNF (tumor necrosis factor)
- CD44 (CD44 molecule (IN blood group))
- MT-CO2 (mitochondrially encoded cytochrome c oxidase II)
- FLG (filaggrin)
- VCAM1 (vascular cell adhesion molecule 1)
- TERC (telomerase RNA component)
- PDPN (podoplanin)
- MIR125A (microRNA 125a)
- TLR4 (toll like receptor 4)
- MIR155 (microRNA 155)
- CKAP4 (cytoskeleton associated protein 4)
- ITGA4 (integrin subunit alpha 4)
- CDR3 (Cerebellar degeneration-related autoantigen-3)
- MIR136 (microRNA 136)
- ITGAL (integrin subunit alpha L)
- SELE (selectin E)
- IL6 (interleukin 6)
- TRPA1 (transient receptor potential cation channel subfamily A member 1)
- CCL5 (C-C motif chemokine ligand 5)
- MIR375 (microRNA 375)
